BL4187 (USP19)
Homo sapiens, Harmonizome dataset NURSA Protein Complexes

Set type: protein complex
Association: protein-protein complex associations by identification of protein in complex recovered using IP-MS
Measurement: protein complex by immuno-precipitation followed by mass spectrometry

Genes (190):
ABCF1, ABCF2, ACTA1, ACTB, ACTC1, ACTG1, AHNAK, AIMP2, ANK2, ANXA2, APLP2, ARHGEF2, C4B, CADPS, CAMK4, CAMSAP2, CAPRIN1, CCAR2, CCT2, CCT3, CCT4, CCT6A, CCT7, CELF5, CILP,
CKAP5, CLASP1, CLASP2, CNN2, CNOT1, CNOT10, CNOT11, CNOT12, CNOT2, CNOT3, CNOT7, CNOT9, CRAMP1, DCD, DDIT4, DDX3X, DDX3Y, DDX5, DELE1, DIAPH3, DLAT, DNAH5, DNAJC5B, DNM2, DRG1,
DSP, DST, DUSP9, DYNC1H1, EEF1A1, EEF1A2, EEF1G, EIF2S1, EIF2S3, EIF4A2, EIF4G1, EIF4G3, EIF6, EML3, EPRS1, FHL2, FHL3, FNBP1L, FUBP3, FZD2, G3BP1, GCN1, GIGYF2, HDAC9, HNRNPD,
HNRNPR, HNRNPU, HSP90AA1, HSP90AB1, HSP90B1, HSPA1B, HSPA1L, HSPA2, HSPA5, HSPA6, HSPA8, HSPB1, HSPD1, IARS1, INF2, INPP5E, KARS1, KCTD1, KIF11, KIF14, LARS1, LDB2, LTC4S, MAGED2, MAP1A,
MAP4, MAP7, MARK2, MARS1, MED25, MID1, MMAB, MYH11, NACC1, NDRG1, NEK9, NUP214, OR10A7, PABPC1, PAPSS1, PATL1, PCBP1, PCBP2, PCBP3, PCDHGC4, PCMT1, PCMTD1, PDHA1, PDHB, PDHX,
PDXDC1, PFKP, PHGDH, PLIN3, PLOD1, PLOD3, PPFIBP1, PPP2R2A, PSME3, PSMF1, PTPRS, PUM1, RARS1, RFC4, RFX6, RIN1, RPL10A, RPL13, RPL7, RPLP0, RPS2, RPS27A, RPS3, RPS4Y1, RPS6KB2,
RPS8, RRM2, RRN3, RUVBL2, SCYL2, SEC16A, SEPTIN2, SEPTIN4, SEPTIN7, SEPTIN9, SPACA7, SPART, SYNCRIP, TANC1, TAX1BP1, TJP1, TP53BP1, TRIM21, TRIP13, TTK, TUBA1A, TUBA1B, TUBA1C, TUBA3E, TUBA4A,
TUBB, TUBB2A, TUBB4B, TUBB6, UBA52, UBAP2L, USP19, USP28, VIM, WDR45, XKRX, YWHAG, YWHAZ, ZNF598, ZSWIM8
